# hsa-miR-520a-5p

Organism: Homo sapiens
Source: DIANA-TarBase v9

Targets supported by HITS-CLIP (153):
ACTG1, ACTR3, ADGRE5, ADSL, ANKHD1, ANKHD1-EIF4EBP3, AP1G1, ARHGAP33, ATL3, ATP6V0B, BAD, BAHD1, BCKDHA, BLOC1S2, BLOC1S5, BTBD1, BZW1, CAMK2G, CAPN3, CCPG1, CDC50A, CEP350, COPB2, COPS8, CPA1,
CPA2, CREB3, CSDE1, CTPS1, CYB5R3, DCLRE1B, DDX42, DENND2C, DHDDS, DIAPH1, DIAPH3, DMTN, DPM1, DUSP16, DYNC1H1, DYNLL2, EFNA5, ELK1, ENSG00000258461, ENSG00000280148, ENSG00000284431, ENSG00000286001, ERC1, ETS2, FEM1C,
FGFR2, FOSL2, GALNT1, GANAB, GDI1, GOLGB1, GPR107, GRAMD2B, GTPBP4, HELZ2, HSPH1, HYOU1, KDM2A, KIF13A, LBR, LPL, LRP6, LTV1, MACF1, MAN1A1, MBNL2, MESD, MKNK2, MRPS15, NAA35,
NANP, NAV1, NUP160, NUP210, PAAF1, PAFAH1B1, PANK3, PDIA3, PHACTR2, PIK3CA, PITPNB, PKM, PKN1, PPM1A, PPP1R15B, PRELID3B, PRKDC, PTPRM, QKI, RANBP9, RASAL2, RBM15, RCHY1, RIMBP2, RMND5A,
RNF216, RPA3, RPP30, RSBN1L, SAXO6, SCAF11, SDHA, SEC31A, SESN1, SHTN1, SLC25A44, SLC4A4, SLTM, SMAD7, SP3, SPECC1L, SPECC1L-ADORA2A, SPEN, SPTBN1, SST, STAG1, SUN1, SUZ12, SYK, TARS1,
TASOR, TAX1BP3, TCP1, TCTN2, TGFBR2, TMEM167A, TMOD3, TMPO, TOPORS, TRAPPC13, TSG101, USP2, USP4, UTRN, VPS13A, WNT4, WWP1, YTHDF3, ZBTB20, ZCCHC2, ZFP91, ZFP91-CNTF, ZNF106, ZNF267, ZNF462,
ZNF618, ZNF652, ZSWIM6

Targets supported by HITS-CLIP, PAR-CLIP (2):
- CELF1 (CUGBP Elav-like family member 1)
- TTC38 (tetratricopeptide repeat domain 38)

Targets supported by PAR-CLIP (39):
PDK3, PODXL, INO80, CSNK1A1, ATP13A3, LMNB1, RBM12, MED13L, HELZ, MAST2, ERG28, KNTC1, PUM2, DNAAF2, CRELD1, TET1, LSR, C6orf62, RBPMS, MASTL, KDM5B, ITM2B, MT-CO1, CDIP1, CNBP,
SETD5, FGD4, FLNA, FAT1, SPNS1, RECQL5, CLCN3, SRSF1, B3GALT5, GNL3, CTNNB1, HACD3, TSN, NACC2
